Organism: Homo sapiens
Source: Harmonizome dataset DisGeNET Gene-Disease Associations
Set type: disease
Association: gene-disease associations curated from genetic association studies
Measurement: genetic association by data aggregation from genome-wide association and other genetic association studies

Genes (66):
VAV1, CCDC6, CHKB, SOX10, DAG1, LGALS4, CD177, TIMP1, ANK1, FKTN, HOXB3, PDGFRB, HOXB4, TGFB1, SOX21, HOXB7, COL6A3, ALPL, COL2A1, FGFR3, IFNA1, SOX4, JAK2, ROM1, COL1A1,
ST3GAL4, LAMB1, SRA1, DMD, SOX9, TNFSF11, SRC, SGCA, SRY, B4GALNT2, ANKH, DYSF, CAD, ITGA7, BGN, HOXB2, POMT1, HOXB1, SOX6, POMT2, LAMA2, IFNA2, STAT3, HOXB8, SOX11,
LMNA, ACTN3, IGF2R, MPI, IFNA13, BCR, CAPN3, HOXB6, VPS51, HOXB9, SOX8, GJA1, FKRP, PPARG, HOXB5, ACE

Set: Campomelic Dysplasia
An osteochondrodysplasia that has_material_basis_in a mutation in chromosome 17 which results_in bowing in the located_in tibia or located_in femur. (Human Disease Ontology, DOID_0050463)
Link: https://www.disgenet.org/browser/0/1/0/C1861922
